GO term: Mo-molybdopterin cofactor biosynthetic process
Species: Mus musculus
Database: Gene Ontology annotations
Description: The chemical reactions and pathways resulting in the formation of the Mo-molybdopterin cofactor, essential for the catalytic activity of some enzymes. The cofactor consists of a mononuclear molybdenum (Mo) ion coordinated by one or two molybdopterin ligands.
Identifier: GO:0006777
Synonyms: Mo-molybdopterin cofactor anabolism; Mo-molybdopterin cofactor biosynthesis; Mo-molybdopterin cofactor formation; Mo-molybdopterin cofactor synthesis; Moco biosynthesis; Moco biosynthetic process
Parent terms: is a Mo-molybdopterin cofactor metabolic process; is a molybdopterin cofactor biosynthetic process
Aspect: biological process
Evidence codes: IBA biological aspect of ancestor; IEA electronic annotation; IMP mutant phenotype; ISO sequence orthology; ISS sequence or structural similarity

Genes annotated directly (6):
- Mocs3 (molybdenum cofactor synthesis 3): acts upstream of or within, ISO | involved in, ISS; IEA; ISO
- Nfs1 (nitrogen fixation gene 1 (S. cerevisiae)): involved in, ISO
- Gphn (gephyrin): acts upstream of or within, IMP (occurs in liver) PMID:9812897; IMP (occurs in intestine) PMID:9812897; ISO | involved in, IEA; ISS; IBA; ISO
- Mocs1 (molybdenum cofactor synthesis 1): involved in, IEA; IBA; ISO
- Mocs2 (molybdenum cofactor synthesis 2): involved in, IEA; ISS; ISO
- Mocos (molybdenum cofactor sulfurase): involved in, IEA; ISS; ISO
